# MP_ABNORMAL_OVARY_SIZE

Organism: Mus musculus
Source: MSigDB 2026.2.Mm, Mammalian Phenotype Ontology

anomaly in the average size of the female reproductive gland containing the germ cells

Members (221):
Otx1, Spdya, Cnot7, Swsap1, Pcyt1b, Alas1, Hfm1, Trip13, Midn, Thoc6, Mst1r, Ube3a, Spred3, Uchl1, Slitrk2, Fancc, Irs2, Nobox, Rnf135, Sgpl1, Fancl, Zmynd11, Mcm9, Zglp1, Gadd45g,
Tial1, Cdk4, Aspm, Tet1, Npc1, Fancd2, Spz1, Terb2, Sh2b1, Gmnc, Foxr1, Tbl1xr1, Cdkn1b, Sirt1, Mir505, Rad21l, Msh5, Drd2, Kif18a, Lhb, Fmr1, Meiob, Wt1, Ube2j2, Rab39b,
Or1e1c, Cep250, Prokr2, Npr2, Spata22, Nos1, Ythdc2, Cpeb3, Pappa, Col10a1, Kitl, Aqp4, Fmo3, Zfp296, Faap100, Lhx8, Syce2, Spidr, Lamtor1, Zp3, Kl, Gnrh1, Gata4, Cbfa2t2, Syce1,
Msh4, Rfwd3, Mark2, Meioc, Sun1, Gnpat, Galp, Ewsr1, Foxc1, Postn, Nol3, Hsd17b1, Figla, Chic2, Fancg, Kash5, Sohlh1, Ranbp9, Efcab5, Atp11b, Morc2b, Ptgs2, Nr5a1, Bnc1, Gnptab,
Cga, Scml2, Exo1, Brca2, Ybx2, Gna15, Star, Sox3, Maf, Cdk2, Nsmf, 1700028K03Rik, Taf4b, Spo11, Mllt10, Sod1, Ptpn6, Chst8, Dazl, Morc2a, Atr, Apc, Sohlh2, Mad2l2, Pth2,
Prdm9, Lfng, Dmc1, Ntmt1, Inha, Mcph1, Wrn, Dnd1, Wwox, Sycp1, Disp3, Spata46, Tbpl2, Btg1, Dazap1, Zcchc8, Bmi1, Gja1, Foxl2, Nr1h3, Ubb, Helq, Shank1, Gnrhr, Notum,
Gdf9, Inhba, Safb, Mlh1, Fsd2, Crabp1, Ebf2, Nhlh2, Pja1, Lipc, Nnmt, Lin28a, Rad50, Rec8, Mcmdc2, Asah1, Atm, Fshr, Tmco1, Lhcgr, Foxn1, Tiparp, Fzd1, Ankrd31, Ezhip,
Cftr, Prop1, Ggt1, Dele1, Nanos3, Hmga2, Clpp, Nos3, Ddx20, Pdss1, Kiss1r, Tac2, Xpo5, Vgf, Sox17, Six6, Fanca, Wdr11, Acox1, Fshb, Ahr, Fhl2, Zswim7, Syce3, Nr2c2,
Kit, Foxo3, Cbx2, Elavl2, E330023G01Rik, Entr1, Stk35, Edn2, Fat3, Men1, Cyp27b1, Acsl4, Thumpd1, Tph2, Faap20, Mcm8, Cdh5, Tex12, Amh, Csf2, Fancf

Exact source: MP:0004853
